Organism: Schizosaccharomyces pombe
Source: PomBase single-locus phenotype annotations

Genes whose perturbation gives this phenotype (1):
- avt3 (vacuolar amino acid transmembrane transporter Avt3): avt3delta (deletion, Substance quantification) PMID:26083598

Phenotype: increased vacuolar alanine level
A cell phenotype observed in the vegetative growth phase of the life cycle in which the amount of L-alanine measured in the vacuole is higher than normal.
Identifier: FYPO:0004767
Synonyms: increased level of alanine in vacuole; increased vacuolar alanine level during vegetative growth; increased vacuolar L-alanine level
Parent terms: is a increased level of substance in vacuole; is a increased cellular amino acid level
